Disease: syndromic X-linked intellectual disability 5
Species: Homo sapiens
Database: Rat Genome Database disease ontology annotations
Description: A syndromic X-linked intellectual disability characterized by intellectual disability and variable features including choreoathetosis, hydrocephalus, Dandy-Walker malformation, seizures, and iron or calcium deposition in the brain that has material basis in mutation in the AP1S2 gene on chromosome Xp22.
Identifier: DOID:0060800
Synonyms: Dandy-Walker malformation with mental retardation, basal ganglia disease, and seizures; Fried syndrome; mental retardation, X-linked 59; mental retardation, X-linked syndromic 21; mental retardation, X-linked syndromic 5; mental retardation, X-linked syndromic, Fried type
Parent terms: is a syndromic X-linked intellectual disability; is a X-linked recessive disease; is a visual epilepsy; is a Dandy-Walker syndrome; is a basal ganglia disease
Evidence codes: EXP inferred from experiment; IAGP association of genotype and phenotype; ISS sequence or structural similarity

Genes annotated directly (2):
- AP1S2 (adaptor related protein complex 1 subunit sigma 2): EXP from CTD PMID:17186471; IAGP from ClinVar; IAGP from OMIM; 4 more
- CUL4B (cullin 4B): IAGP from ClinVar PMID:25741868
